GO term: RNA sequestering activity
Species: Rattus norvegicus
Database: Gene Ontology annotations
Description: Binding to a specific RNA molecule to prevent it from interacting with other partners or to inhibit its localization to the area of the cell or complex where it is active.
Identifier: GO:0140610
Parent terms: is a molecular sequestering activity
Aspect: molecular function
Evidence codes: IEA electronic annotation; ISO sequence orthology; ISS sequence or structural similarity

Genes annotated directly (4):
- Adarb2 (adenosine deaminase RNA specific B2): enables, ISO
- Ifit1 (interferon-induced protein with tetratricopeptide repeats 1): enables, ISO
- Stat3 (signal transducer and activator of transcription 3): enables, IEA; ISO
- Zar1 (zygote arrest 1): enables, ISS; IEA; ISO

Shown not to apply (1):
- Ifit1 : enables, ISO
